Gene list: CADM2-AS1
Species: Homo sapiens
Database: Enrichr library lncHUB lncRNA Co-Expression
Set type: genes whose expression correlates most with the named gene across public RNA-seq samples
Resource: https://amp.pharm.mssm.edu/lnchub/

Genes (100):
- MAST1 (microtubule associated serine/threonine kinase 1)
- LSAMP (limbic system associated membrane protein)
- FAM13C (family with sequence similarity 13 member C)
- SHISA7 (shisa family member 7)
- ASIC1 (acid sensing ion channel subunit 1)
- OLIG2 (oligodendrocyte transcription factor 2)
- FAM181B (family with sequence similarity 181 member B)
- GDPD1 (glycerophosphodiester phosphodiesterase domain containing 1)
- DNM3 (dynamin 3)
- MKRN3 (makorin ring finger protein 3)
- GPM6A (glycoprotein M6A)
- FIMP1 (fertilization-influencing membrane protein 1)
- METRN (meteorin, glial cell differentiation regulator)
- NOVA2 (NOVA alternative splicing regulator 2)
- OLIG1 (oligodendrocyte transcription factor 1)
- SIRT2 (sirtuin 2)
- MAPK8IP1 (mitogen-activated protein kinase 8 interacting protein 1)
- APC2 (APC regulator of Wnt signaling pathway 2)
- DISP3 (dispatched RND transporter family member 3)
- LASP1NB (LASP1 neighbor)
- PWWP3A (PWWP domain containing 3A, DNA repair factor)
- LHFPL4 (LHFPL tetraspan subfamily member 4)
- TMEM145 (transmembrane protein 145)
- MMP16 (matrix metallopeptidase 16)
- GNAO1 (G protein subunit alpha o1)
- MIR9-1HG (MIR9-1 host gene)
- GPR162 (G protein-coupled receptor 162)
- SERP2 (stress associated endoplasmic reticulum protein family member 2)
- PHF21B (PHD finger protein 21B)
- DSCAM (DS cell adhesion molecule)
- NKAIN4 (sodium/potassium transporting ATPase interacting 4)
- GRIA3 (glutamate ionotropic receptor AMPA type subunit 3)
- GRIA4 (glutamate ionotropic receptor AMPA type subunit 4)
- PIANP (PILR alpha associated neural protein)
- SOX8 (SRY-box transcription factor 8)
- SCRG1 (stimulator of chondrogenesis 1)
- TCF12 (transcription factor 12)
- CRB1 (crumbs cell polarity complex component 1)
- REEP2 (receptor accessory protein 2)
- SMIM45 (small integral membrane protein 45)
- RFTN2 (raftlin family member 2)
- NOVA1 (NOVA alternative splicing regulator 1)
- CASTOR3P (CASTOR family member 3, pseudogene)
- CLASP2 (cytoplasmic linker associated protein 2)
- CRMP1 (collapsin response mediator protein 1)
- SNTG1 (syntrophin gamma 1)
- CLIP3 (CAP-Gly domain containing linker protein 3)
- CRYGA (crystallin gamma A)
- ACAP3 (ArfGAP with coiled-coil, ankyrin repeat and PH domains 3)
- CDH20 (cadherin 20)
- CADM4 (cell adhesion molecule 4)
- SHD (Src homology 2 domain containing transforming protein D)
- CTNND2 (catenin delta 2)
- RGS11 (regulator of G protein signaling 11)
- TTYH1 (tweety family member 1)
- APBA2 (amyloid beta precursor protein binding family A member 2)
- CACNG7 (calcium voltage-gated channel auxiliary subunit gamma 7)
- NLGN2 (neuroligin 2)
- LRRC4B (leucine rich repeat containing 4B)
- GRIK4 (glutamate ionotropic receptor kainate type subunit 4)
- FXYD6 (FXYD domain containing ion transport regulator 6)
- GPR173 (G protein-coupled receptor 173)
- CADM2 (cell adhesion molecule 2)
- PHYHIPL (phytanoyl-CoA 2-hydroxylase interacting protein like)
- DNER (delta/notch like EGF repeat containing)
- RIPPLY2 (ripply transcriptional repressor 2)
- CXXC4 (CXXC finger protein 4)
- LUZP2 (leucine zipper protein 2)
- GRID2 (glutamate ionotropic receptor delta type subunit 2)
- GALNT13 (polypeptide N-acetylgalactosaminyltransferase 13)
- ADGRL3 (adhesion G protein-coupled receptor L3)
- KCND2 (potassium voltage-gated channel subfamily D member 2)
- KLHL25 (kelch like family member 25)
- PURG (purine rich element binding protein G)
- FSD1 (fibronectin type III and SPRY domain containing 1)
- BRSK2 (BR serine/threonine kinase 2)
- DCLK2 (doublecortin like kinase 2)
- PCBP4 (poly(rC) binding protein 4)
- POU6F1 (POU class 6 homeobox 1)
- NIM1K (NIM1 serine/threonine protein kinase)
- ATP6V0E2 (ATPase H+ transporting V0 subunit e2)
- TLCD3B (TLC domain containing 3B)
- MAPT (microtubule associated protein tau)
- QKI (QKI, KH domain containing RNA binding)
- RAB41 (RAB41, member RAS oncogene family)
- DPYSL4 (dihydropyrimidinase like 4)
- RNF112 (ring finger protein 112)
- PADI6 (peptidyl arginine deiminase 6)
- TEX47 (testis expressed 47)
- ELAVL3 (ELAV like RNA binding protein 3)
- RND2 (Rho family GTPase 2)
- NCAM1 (neural cell adhesion molecule 1)
- RUFY3 (RUN and FYVE domain containing 3)
- ATAT1 (alpha tubulin acetyltransferase 1)
- FAT3 (FAT atypical cadherin 3)
- PCDH15 (protocadherin related 15)
- ZFHX4 (zinc finger homeobox 4)
- MTX3 (metaxin 3)
- GDI1 (GDP dissociation inhibitor 1)
- BCAN (brevican)
